# voltage-gated chloride channel activity

Organism: Candida parapsilosis CDC317
Source: Gene Ontology annotations
Aspect: molecular function
Evidence codes: IEA electronic annotation

Enables the transmembrane transfer of a chloride ion by a voltage-gated channel. A voltage-gated channel is a channel whose open state is dependent on the voltage across the membrane in which it is embedded.

Genes annotated directly (2):
- CPAR2_601040 (uncharacterized protein): enables, IEA
- GEF2 (Gef2p): enables, IEA

Identifier: GO:0005247
Synonyms: voltage gated chloride channel activity; voltage-dependent chloride channel activity
Parent terms: is a chloride channel activity; is a voltage-gated monoatomic anion channel activity
